# positive regulation of RNA polymerase II transcription preinitiation complex assembly

Organism: Xenopus tropicalis
Source: Gene Ontology annotations
Aspect: biological process
Evidence codes: IBA biological aspect of ancestor

Any process that activates or increases the frequency, rate or extent of RNA polymerase II transcriptional preinitiation complex assembly.

Genes annotated directly (1):
- psmc6 (proteasome 26S subunit, ATPase 6): involved in, IBA

Identifier: GO:0045899
Synonyms: positive regulation of RNA polymerase II transcriptional pre-initiation complex assembly; positive regulation of RNA polymerase II transcriptional pre-initiation complex biosynthesis; positive regulation of RNA polymerase II transcriptional preinitiation complex assembly; positive regulation of RNA polymerase II transcriptional preinitiation complex formation; up regulation of RNA polymerase II transcriptional preinitiation complex assembly; up-regulation of RNA polymerase II transcriptional preinitiation complex assembly
Parent terms: is a positive regulation of protein-containing complex assembly; is a regulation of RNA polymerase II transcription preinitiation complex assembly; is a positive regulation of transcription initiation by RNA polymerase II
Regulates: positively regulates RNA polymerase II preinitiation complex assembly
